Gene list: PMC10363146-41598 2023 38681 MOESM1 ESM.pdf-509-WNK1 WNK1
Species: Homo sapiens
Database: Enrichr library Rummagene kinases
Study: PMC10363146
Set type: gene sets mined from supplementary tables of open-access papers
Resource: https://rummagene.com/

Genes (29):
- ARMC7 (armadillo repeat containing 7)
- ATRN (attractin)
- CBX1 (chromobox 1)
- CCDC7 (coiled-coil domain containing 7)
- COL5A3 (collagen type V alpha 3 chain)
- COL8A1 (collagen type VIII alpha 1 chain)
- DCAF12 (DDB1 and CUL4 associated factor 12)
- ENTPD4 (ectonucleoside triphosphate diphosphohydrolase 4)
- FXR1 (FMR1 autosomal homolog 1)
- GALNT15 (polypeptide N-acetylgalactosaminyltransferase 15)
- GPBP1 (GC-rich promoter binding protein 1)
- GSDMA (gasdermin A)
- INVS (inversin)
- PCSK6 (proprotein convertase subtilisin/kexin type 6)
- PPP1R2 (protein phosphatase 1 regulatory inhibitor subunit 2)
- PPP1R2B (PPP1R2 family member B)
- PPP1R2P1 (protein phosphatase 1 regulatory inhibitor subunit 2 pseudogene 1)
- PRDM5 (PR/SET domain 5)
- PTPN9 (protein tyrosine phosphatase non-receptor type 9)
- RADX (RPA1 related single stranded DNA binding protein, X-linked)
- REST (RE1 silencing transcription factor)
- RLBP1 (retinaldehyde binding protein 1)
- RNF39 (ring finger protein 39)
- SCN3B (sodium voltage-gated channel beta subunit 3)
- SETD7 (SET domain containing 7, histone lysine methyltransferase)
- SPTSSA (serine palmitoyltransferase small subunit A)
- STXBP5 (syntaxin binding protein 5)
- ZNF664 (zinc finger protein 664)
- ZPR1 (ZPR1 zinc finger)
